Non-dystrophic myotonic disorders
Homo sapiens, Enrichr library Rare Diseases AutoRIF Gene Lists

Set type: genes associated with a disease
Resource: https://amp.pharm.mssm.edu/geneshot/

Genes (9):
- BCR (BCR activator of RhoGEF and GTPase)
- CACNA1S (calcium voltage-gated channel subunit alpha1 S)
- CLC (Charcot-Leyden crystal galectin)
- CLCN1 (chloride voltage-gated channel 1)
- CNBP (CCHC-type zinc finger nucleic acid binding protein)
- DMPK (DM1 protein kinase)
- NAV1 (neuron navigator 1)
- RHO (rhodopsin)
- SCN4A (sodium voltage-gated channel alpha subunit 4)
